# KIN001-220

Organism: Homo sapiens
Source: DSigDB
Evidence: kinase inhibitor profiling, LINCS panel

Targets (82):
- NEK7 (NIMA related kinase 7): 2.6% of control activity at 10uM
- DAPK3 (death associated protein kinase 3): 5.2% of control activity at 10uM
- RIOK3 (RIO kinase 3): 0.2% of control activity at 10uM
- ABL1 (ABL proto-oncogene 1, non-receptor tyrosine kinase): 11.0% of control activity at 10uM; 6.0% of control activity at 10uM; 13.0% of control activity at 10uM; 6.2% of control activity at 10uM
- PIP5K1A (phosphatidylinositol-4-phosphate 5-kinase type 1 alpha): 0.0% of control activity at 10uM
- HIPK2 (homeodomain interacting protein kinase 2): 5.0% of control activity at 10uM
- NEK5 (NIMA related kinase 5): 7.9% of control activity at 10uM
- MERTK (MER proto-oncogene, tyrosine kinase): 2.0% of control activity at 10uM
- AXL (AXL receptor tyrosine kinase): 2.1% of control activity at 10uM
- FLT3 (fms related receptor tyrosine kinase 3): 0.4% of control activity at 10uM; 0.1% of control activity at 10uM; 0.0% of control activity at 10uM; 0.2% of control activity at 10uM
- HIPK1 (homeodomain interacting protein kinase 1): 3.2% of control activity at 10uM
- DAPK1 (death associated protein kinase 1): 3.8% of control activity at 10uM
- STK17A (serine/threonine kinase 17a): 2.6% of control activity at 10uM
- STK11 (serine/threonine kinase 11): 12.0% of control activity at 10uM
- PDGFRB (platelet derived growth factor receptor beta): 0.2% of control activity at 10uM
- MYLK4 (myosin light chain kinase family member 4): 11.0% of control activity at 10uM
- MAPK10 (mitogen-activated protein kinase 10): 0.8% of control activity at 10uM
- MAPK9 (mitogen-activated protein kinase 9): 0.8% of control activity at 10uM
- MAP3K20 (mitogen-activated protein kinase kinase kinase 20): 2.9% of control activity at 10uM
- MAP3K10 (mitogen-activated protein kinase kinase kinase 10): 7.2% of control activity at 10uM
- RET (ret proto-oncogene): 0.6% of control activity at 10uM; 4.6% of control activity at 10uM; 3.2% of control activity at 10uM; 1.8% of control activity at 10uM
- PIP4K2B (phosphatidylinositol-5-phosphate 4-kinase type 2 beta): 1.6% of control activity at 10uM
- GRK4 (G protein-coupled receptor kinase 4): 8.8% of control activity at 10uM
- EPHB6 (EPH receptor B6): 15.0% of control activity at 10uM
- IRAK3 (interleukin 1 receptor associated kinase 3): 1.8% of control activity at 10uM
- MUSK (muscle associated receptor tyrosine kinase): 11.0% of control activity at 10uM
- AURKB (aurora kinase B): 14.0% of control activity at 10uM
- MAP2K5 (mitogen-activated protein kinase kinase 5): 9.8% of control activity at 10uM
- RIOK1 (RIO kinase 1): 0.0% of control activity at 10uM
- ACVR2A (activin A receptor type 2A): 2.2% of control activity at 10uM
- CAMK1D (calcium/calmodulin dependent protein kinase ID): 5.6% of control activity at 10uM
- AURKA (aurora kinase A): 0.5% of control activity at 10uM
- FLT1 (fms related receptor tyrosine kinase 1): 9.6% of control activity at 10uM
- LIMK1 (LIM domain kinase 1): 9.8% of control activity at 10uM
- EIF2AK4 (eukaryotic translation initiation factor 2 alpha kinase 4): 0.4% of control activity at 10uM
- FLT4 (fms related receptor tyrosine kinase 4): 7.6% of control activity at 10uM
- AURKC (aurora kinase C): 1.2% of control activity at 10uM
- ACVR1 (activin A receptor type 1): 13.0% of control activity at 10uM
- BMPR1B (bone morphogenetic protein receptor type 1B): 3.3% of control activity at 10uM
- TNK1 (tyrosine kinase non receptor 1): 1.3% of control activity at 10uM
- EIF2AK2 (eukaryotic translation initiation factor 2 alpha kinase 2): 15.0% of control activity at 10uM
- AAK1 (AP2 associated kinase 1): 7.0% of control activity at 10uM
- CSNK2A2 (casein kinase 2 alpha 2): 7.8% of control activity at 10uM
- HIPK4 (homeodomain interacting protein kinase 4): 2.4% of control activity at 10uM
- SRPK2 (SRSF protein kinase 2): 11.0% of control activity at 10uM
- STK36 (serine/threonine kinase 36): 2.1% of control activity at 10uM
- PAK3 (p21 (RAC1) activated kinase 3): 12.0% of control activity at 10uM
- ULK3 (unc-51 like kinase 3): 1.5% of control activity at 10uM
- WEE2 (WEE2 oocyte meiosis inhibiting kinase): 12.0% of control activity at 10uM
- GAK (cyclin G associated kinase): 5.7% of control activity at 10uM
- CAMK1 (calcium/calmodulin dependent protein kinase I): 14.0% of control activity at 10uM
- TNK2 (tyrosine kinase non receptor 2): 10.0% of control activity at 10uM
- JAK1 (Janus kinase 1): 3.0% of control activity at 10uM; 6.9% of control activity at 10uM
- HIPK3 (homeodomain interacting protein kinase 3): 12.0% of control activity at 10uM
- DAPK2 (death associated protein kinase 2): 15.0% of control activity at 10uM
- MAPK8 (mitogen-activated protein kinase 8): 1.7% of control activity at 10uM
- MAP3K7 (mitogen-activated protein kinase kinase kinase 7): 2.9% of control activity at 10uM
- EGFR (epidermal growth factor receptor): 13.0% of control activity at 10uM; 11.0% of control activity at 10uM
- NEK6 (NIMA related kinase 6): 8.4% of control activity at 10uM
- MAP3K11 (mitogen-activated protein kinase kinase kinase 11): 4.6% of control activity at 10uM
- BMP2K (BMP2 inducible kinase): 0.1% of control activity at 10uM
- CSF1R (colony stimulating factor 1 receptor): 6.5% of control activity at 10uM
- JAK3 (Janus kinase 3): 3.7% of control activity at 10uM
- SLK (STE20 like kinase): 0.2% of control activity at 10uM
- STK16 (serine/threonine kinase 16): 1.6% of control activity at 10uM
- KIT (KIT proto-oncogene, receptor tyrosine kinase): 1.0% of control activity at 10uM; 3.2% of control activity at 10uM; 0.8% of control activity at 10uM; 0.5% of control activity at 10uM
- MET (MET proto-oncogene, receptor tyrosine kinase): 11.0% of control activity at 10uM; 8.6% of control activity at 10uM
- PLK4 (polo like kinase 4): 0.3% of control activity at 10uM
- TXK (TXK tyrosine kinase): 2.2% of control activity at 10uM
- MKNK2 (MAPK interacting serine/threonine kinase 2): 5.6% of control activity at 10uM
- SRPK3 (SRSF protein kinase 3): 7.8% of control activity at 10uM
- TYK2 (tyrosine kinase 2): 12.0% of control activity at 10uM
- CLK2 (CDC like kinase 2): 4.9% of control activity at 10uM
- LCK (LCK proto-oncogene, Src family tyrosine kinase): 6.6% of control activity at 10uM
- MAP3K19 (mitogen-activated protein kinase kinase kinase 19): 7.2% of control activity at 10uM
- SRPK1 (SRSF protein kinase 1): 1.9% of control activity at 10uM
- FGFR1 (fibroblast growth factor receptor 1): 14.0% of control activity at 10uM
- STK17B (serine/threonine kinase 17b): 13.0% of control activity at 10uM
- COQ8B (coenzyme Q8B): 0.5% of control activity at 10uM
- STK10 (serine/threonine kinase 10): 3.4% of control activity at 10uM
- TIE1 (tyrosine kinase with immunoglobulin like and EGF like domains 1): 10.0% of control activity at 10uM
- TBK1 (TANK binding kinase 1): 5.6% of control activity at 10uM
